Gene set: PMC9538974-JCB 202111137 TableS3.xlsx-AD16 EX527 Up Genes GO BP-Unnamed 117
Species: Homo sapiens
Database: Enrichr library Rummagene signatures
Study: PMC9538974
Set type: gene sets mined from supplementary tables of open-access papers
Resource: https://rummagene.com/

Labelled up (20):
- CDC14B (cell division cycle 14B)
- EPHB2 (EPH receptor B2)
- GAPDH (glyceraldehyde-3-phosphate dehydrogenase)
- MYLK (myosin light chain kinase)
- ATP6V0E2 (ATPase H+ transporting V0 subunit e2)
- NR2F1 (nuclear receptor subfamily 2 group F member 1)
- SZT2 (SZT2 subunit of KICSTOR complex)
- SYNGAP1 (synaptic Ras GTPase activating protein 1)
- MAPKAPK2 (MAPK activated protein kinase 2)
- GDF11 (growth differentiation factor 11)
- NLGN2 (neuroligin 2)
- MT-CO1 (mitochondrially encoded cytochrome c oxidase I)
- ARHGEF11 (Rho guanine nucleotide exchange factor 11)
- SIRPA (signal regulatory protein alpha)
- CADPS2 (calcium dependent secretion activator 2)
- CDC14C (cell division cycle 14C)
- BIN1 (bridging integrator 1)
- KDSR (3-ketodihydrosphingosine reductase)
- STRIP1 (striatin interacting protein 1)
- STOX1 (storkhead box 1)
